# Primary prcs, Retina

Organism: Danio rerio
Source: singleCellBase
Tissue: Retina

Markers, PMID 33004674 (2):
ccnd2b, ccnd2a

Papers: Gene regulatory networks controlling vertebrate retinal regeneration
